Organism: Rattus norvegicus
Source: Gene Ontology annotations
Aspect: cellular component
Evidence codes: IBA biological aspect of ancestor; IEA electronic annotation; ISO sequence orthology; ISS sequence or structural similarity

Genes annotated directly (11):
- Cenpv (centromere protein V): is active in, IEA; ISO | located in, IEA
- Cdk11b (cyclin-dependent kinase 11B): is active in, ISO | located in, IEA
- Mis18a (MIS18 kinetochore protein A): is active in, IBA | located in, IEA; ISO
- Mis18bp1 (MIS18 binding protein 1): is active in, IBA | located in, IEA
- Skp1 (S-phase kinase-associated protein 1): located in, ISS; ISO
- Hjurp (Holliday junction recognition protein): is active in, IBA | located in, ISO
- Cdk11bl1 (cyclin-dependent kinase 11B like 1): is active in, ISO | located in, IEA
- Oip5 (Opa interacting protein 5): is active in, IBA | located in, IEA
- Cdca8 (cell division cycle associated 8): is active in, IBA | located in, IEA; ISO
- Birc5 (baculoviral IAP repeat-containing 5): is active in, ISO | located in, ISS; IEA; ISO
- Cenpf (centromere protein F): is active in, IBA | located in, IEA; ISO

Genes annotated directly: located in, ISO (19):
Smc5, Fbxo47, Nsmce1, Top2a, Ppp2r5c, Dnmt3b, Plk1, Incenp, Aurkc, Bub1, C3h9orf78, Cbx3, Cbx1, Mki67, Ppp2r1a, Zfp330, Wdhd1, Dscc1, Hells

Genes annotated directly: located in, IEA; ISO (16):
Sgo1, Sgo2, Smc4, Cenpe, Kif2c, Cenpb, Ercc6l2, Smc6, Dnmt3a, Rad21, Smc1b, Mad2l1, Aurkb, Cenpa, Ppp2ca, Daxx

Genes annotated directly: located in, IEA (29):
- Fmr1 (fragile X messenger ribonucleoprotein 1)
- Smc3 (structural maintenance of chromosomes 3)
- Ppp2cal1 (protein phosphatase 2 catalytic subunit alpha like 1)
- Mis12 (MIS12 kinetochore complex component)
- Stag1 (STAG1 cohesin complex component)
- Itgb3bp (integrin subunit beta 3 binding protein)
- Cenpp (centromere protein P)
- Cenpi (centromere protein I)
- Stag2 (STAG2 cohesin complex component)
- Rec8 (REC8 meiotic recombination protein)
- ENSRNOG00000063631
- Cenpl (centromere protein L)
- Rcc2 (regulator of chromosome condensation 2)
- Ncapd3 (non-SMC condensin II complex, subunit D3)
- Cenpq (centromere protein Q)
- Uvrag (UV radiation resistance associated)
- Flywch1 (FLYWCH-type zinc finger 1)
- Ctcfl1 (CCCTC-binding factor like 1)
- Pkhd1 (PKHD1 ciliary IPT domain containing fibrocystin/polyductin)
- Ppp2cb (protein phosphatase 2 catalytic subunit beta)
- Suv39h2 (SUV39H2 histone lysine methyltransferase)
- Zw10 (zw10 kinetochore protein)
- Cenpo (centromere protein O)
- Wapl (WAPL cohesin release factor)
- Cenpn (centromere protein N)
- Sycp1 (synaptonemal complex protein 1)
- Kat7 (lysine acetyltransferase 7)
- Suv39h1 (SUV39H1 histone lysine methyltransferase)
- Cenpk (centromere protein K)

Genes annotated directly: located in, ISS; IEA; ISO (7):
Ctcf Firrm Dapk3 Cenpw Cenpt Sycp3 Luzp1

Further genes annotated to more specific terms (186):
Ahctf1, Anapc16, Apc, Atrx, Aurka, Baz1a, Baz1b, Bod1, Bub1b, Bub3, Cbx5, Ccnb1, Cdc20, Cdt1, Cebpb, Cenpc, Cenph, Cenpm, Cenpu, Cenpwl1, Cenpx, Champ1, Chmp1a, Chmp1b, Chmp2a,
Chmp2b, Chmp3, Chmp4b, Chmp4c, Chmp5, Chmp6, Chmp7, Chrac1, Ckap5, Clasp1, Clasp2, Crebbp, Dctn1, Dctn2, Dctn4, Dnmt1, Dsn1, Dync1i1, Dync1li1, Dync1li2, Dynll1, Dynlt3, Esco2, Ezh2, Fbxo28,
Fbxw11, G2e3, Gpatch11, Gtf2b, H2ac1, H2ac10, H2ac12, H2ac18, H2ac20, H2ac21, H2ac23, H2ac25, H2ac4, H2aj, H2al3, H2ax, H2bc12, H2bc12l1, H2bc14, H2bc18, H2bc21, H2bc27, H2bc3, H2bc6, H2bc8,
H2bcl1, H2bcl2, H3f3a, H3f3al3, H3f3b, H3f3bl2, H4c1, H4c14, H4c8, H4cl1, Hist1h2ac, Hist1h2af, Hist1h2ah, Hist1h2ai, hist1h2ail2, Hist1h2al1, Hist1h2an, Hist1h2ao, Hist1h2bo, Hist1h2bq, Hist2h2aa2, Hnrnpu, Hsf1, Ikzf1, Kat2b,
Kat5, Kat8, Kdm4a, Kdm4b, Kdm4c, Kdm4d, Kif18a, Kmt5b, Kmt5c, Knl1, Knstrn, Kntc1, LOC100910554, LOC134478973, Lrwd1, Macroh2a1, Mad1l1, Meaf6, Meikin, Mtbp, Mtcl1, Ncapd2, Ncapg, Ndc80, Nde1,
Ndel1, Nek2, Nsl1, Nuf2, Nup107, Nup133, Nup160, Nup37, Nup43, Nup85, Nup98, Orc2, Pafah1b1, Pbrm1, Phf2, Pinx1, Plk2, Plk3, Pmf1, Pole3, Ppp1r12a, Prpf4b, Psen1, Psen2, Rangap1,
Rassf2, Sec13, Seh1l, Sin3a, Sirt6, Ska1, Ska2, Ska2l1, Ska3, Smarca5, Smc1a, Snai1, Spag5, Spc24, Spc25, Spdl1, Spout1, Ss18l1, Sugt1, Sycp2, Sycp2l, Tex14, Tp53bp1, Tpr, Trappc12,
Ttk, Ube2m, Uhrf2, Xpo1, Zfp207, Zfp276, Zfp512, Zfp512b, Zfp618, Zwilch, Zwint

GO term: chromosome, centromeric region
The region of a chromosome that includes the centromeric DNA and associated proteins. In monocentric chromosomes, this region corresponds to a single area of the chromosome, whereas in holocentric chromosomes, it is evenly distributed along the chromosome.
Identifier: GO:0000775
Synonyms: centromere complex; chromosome, centric region
Parent terms: is a chromosomal region
Child terms with annotated genes: condensed chromosome, centromeric region (159); pericentric heterochromatin (38); chromosome, centromeric core domain (41)
